Organism: Sus scrofa
Source: Gene Ontology annotations
Aspect: biological process
Evidence codes: IEA electronic annotation

Genes annotated directly: involved in, IEA (5):
JUP CTNNA3 PKP2 DSP DSC2

GO term: bundle of His cell-Purkinje myocyte adhesion involved in cell communication
The attachment of a bundle of His cell to a Purkinje myocyte via adhesion molecules that results in the cells being juxtaposed so that they can communicate.
Identifier: GO:0086073
Parent terms: is a heterotypic cell-cell adhesion; is a cardiac muscle cell-cardiac muscle cell adhesion; part of bundle of His cell to Purkinje myocyte communication
